# GlnR iModulon

Organism: Streptococcus pyogenes
Source: iModulonDB, dataset modulome
Method: independent component analysis of an RNA expression compendium
Expression variance explained: 0.82%

Member genes:
- glnR (SP5448_01570): MerR family transcriptional regulator [Transcription]
- glnA (SP5448_01575): glutamine synthetase [Amino acid transport and metabolism]
- SP5448_03735: holin [Function unknown]
- glnQ_3 (SP5448_04220): peptide ABC transporter ATP-binding protein [Amino acid transport and metabolism]
- glnP_2 (SP5448_04225): amino acid ABC transporter permease [Inorganic ion transport and metabolism]
- SP5448_07375: dihydroxyacetone kinase [Function unknown]

Regulator: GlnR
Category: Uncharacterized
Overlap with the known regulon: precision 67%, recall 100%
